Organism: Rattus norvegicus
Source: miEAA, GO Annotations indirect mature

microRNAs (7):
rno-miR-24-3p rno-miR-298-5p rno-miR-29c-3p rno-miR-181a-5p rno-miR-29a-3p rno-miR-497-5p rno-miR-29b-3p

microRNA set: neurotransmitter transport (GO:0006836)
